microRNA set: MWP complex (GO:1990811)
Species: Homo sapiens
Database: miEAA, GO Annotations indirect mature

microRNAs (2):
hsa-miR-361-3p, hsa-miR-26b-5p
